# respiratory chain complex IV

Organism: Schizosaccharomyces pombe
Source: Gene Ontology annotations
Aspect: cellular component
Evidence codes: IBA biological aspect of ancestor; IDA direct assay; IEA electronic annotation; NAS non-traceable author statement

A part of the respiratory chain, containing the 13 polypeptide subunits of cytochrome c oxidase, including cytochrome a and cytochrome a3. Catalyzes the oxidation of reduced cytochrome c by dioxygen (O2).

Genes annotated directly (11):
- cox6 (cytochrome c oxidase subunit VI): part of, IDA PMID:36797353; NAS PMID:37939086; IEA; IBA
- cox13 (cytochrome c oxidase subunit VIa): part of, IDA PMID:36797353; NAS PMID:37939086; IBA
- cox4 (cytochrome c oxidase subunit IV): part of, IDA PMID:36797353; NAS PMID:37939086; IEA; IBA
- cox2 (cytochrome oxidase subunit 2): part of, IDA PMID:36797353; NAS PMID:37939086; IBA; IEA
- cox5 (cytochrome c oxidase subunit V): part of, IDA PMID:36797353; NAS PMID:37939086; IEA; IBA
- cox9 (cytochrome c oxidase subunit VIIa): part of, IDA PMID:36797353; NAS PMID:37939086
- cox7 (cytochrome c oxidase subunit VII Cox7): part of, IDA PMID:36797353; NAS PMID:37939086
- cox3 (cytochrome oxidase subunit 3): part of, IDA PMID:36797353; NAS PMID:37939086; IEA
- cox1 (cytochrome oxidase subunit 1): part of, IDA PMID:36797353; NAS PMID:37939086; IEA; IBA
- cox12 (cytochrome c oxidase subunit VIb): part of, IDA PMID:36797353; NAS PMID:37939086; IEA
- cox8 (cytochrome c oxidase subunit VIII): part of, IDA PMID:36797353; NAS PMID:37939086; IEA; IBA

Identifier: GO:0045277
Synonyms: cytochrome c oxidase complex
Parent terms: is a cytochrome complex; is a respiratory chain complex; is a transmembrane transporter complex; is a oxidoreductase complex
